Organism: Homo sapiens
Source: ChEA3 tissue library, other lower GI
Content: genes co-expressed with the factor in samples of this tissue

Co-expressed genes (300):
TLE5 FKBP8 BTBD2 BAG6 ARHGDIA CTDSP1 TMEM259 CFL1 CENPB MYO1C TMEM129 CHMP1A RABL6 OAZ1 PPP2R1A GSK3A RAB11B UBXN6 SART1 PTOV1 PRKCSH UBTF PRKD2 EIF3C PPP6R1
CST3 RANBP3 ACTR1B GTPBP6 SH3GL1 MAF1 PTBP1 PRELID1 FLOT1 ARF1 INO80E NELFB GUK1 FZR1 MBD3 DUS1L HNRNPUL1 RHOT2 SF3B2 FASTK AUP1 MAP2K2 CSK OGFR ATP13A1
RBCK1 SDF4 SCAF1 SUPT5H GNB2 TRIR CORO1B HMG20B EMC10 OTUD5 ABHD17A LGALS3BP PPP4C ZC3H18 PTGES2 CLTB ARAF DNPEP HNRNPAB CALM3 PABPN1 CXXC1 INTS11 MLF2 BSG
CDC37 RAB40C TAGLN2 AXIN1 UQCRC1 CYC1 RAB5C TRIM28 TRAF7 KIAA2013 EIF5A STRN4 NPEPL1 KLHDC3 SLC38A10 MED16 RNPEPL1 GNAI2 LMF2 BRAT1 CAPN1 BRI3 VAMP2 DVL1 HDAC10
EPN1 SLC2A4RG CYTH2 PKN1 RNF10 CAPZB NSMF SLC35A4 MXD4 RALY TOLLIP SAMD1 FBXW5 CLASRP RAB8A SETD1A UBB SCAMP2 CSNK1G2 PACS2 SPPL2B PTPA RNF40 GSDMD NDUFV1
NAPRT NR1H2 AP5Z1 CDK16 PPP1R37 REXO1 JTB SRRT NCLN RER1 PLD3 PGAP3 KLF16 FAM234A MGRN1 MAP2K7 PSMD3 BCAR1 ARFGAP1 ACADVL STARD3 DGCR2 MOB2 TUFM MKNK2
TMEM250 CSNK1D UBE2J2 MAP3K11 PTMS GIT1 AP3D1 STK25 GAK TBC1D10B MIDN TRMT2A SLC52A2 SEPTIN9 ATP6V0C SORBS3 NOP53 NADK ZNF768 ANXA11 NR2F6 MBD6 PTPN18 FBRS CD151
HACL2 WBP2 BAP1 ARF5 DNM2 CLUH PPP6R2 PITPNM1 SCYL1 MPST DDX54 CTDNEP1 MED15 DHX30 ORMDL3 UBE2M SSBP4 UCKL1 CDIPT SLC25A23 PSMD4 INF2 SSH3 GPS1 UBAC1
RING1 TSR3 SIPA1 RBM10 PUF60 RHOC SGSM3 BAX MAN1B1 DNAJB2 MAPK3 DCTN1 GOLGA2 CNPPD1 RNF187 PAK4 RPL14 NCAPH2 HGS AKR1A1 PGLS ARPC1A CPSF1 ASCC2 MDH2
SH2B1 PTPN23 CLCN7 HDAC1 KMT2B PLEKHM2 NECTIN2 SGSH CSNK1E CD99 SLC25A6 ZNF513 ZFTRAF1 LMNA POR MOGS BRD4 DCAF15 SMARCB1 ERF SCRIB DMWD TPI1 SSBP3 EDF1
TSC22D4 CYB5R3 IQSEC2 FLYWCH1 RANGAP1 USP20 CD63 FAM50A UPF1 ITPK1 USP5 NUCB1 ZNF598 SGTA ATG9A CLPTM1 SELENOO PPIB PPP1R12C TESK1 HPS1 ZC3H3 ATG4B ATF4 ZMIZ2
LZTR1 SLC25A39 PDLIM1 DYNC2I2 CISD3 ATG13 ZNF358 PPM1G GET4 SCRN2 CTB-50L17.10 MTA1 ALDH16A1 PFKL PSMC5 SAFB ARHGAP1 TRIP10 IDH2 BCL2L1 SLC12A9 TCIRG1 NUP62 VPS4A HLA-A

Transcription factor: USF2 (upstream transcription factor 2, c-fos interacting)
